negative regulation of JNK cascade
Homo sapiens, Gene Ontology annotations

Any process that stops, prevents, or reduces the frequency, rate or extent of signal transduction mediated by the JNK cascade.

Identifier: GO:0046329
Synonyms: down regulation of JNK cascade; down-regulation of JNK cascade; downregulation of JNK cascade
Parent terms: is a negative regulation of MAPK cascade; is a regulation of JNK cascade
Regulates: negatively regulates JNK cascade
Child terms with annotated genes: negative regulation of JUN kinase activity (7)
Aspect: biological process
Evidence codes: IBA biological aspect of ancestor; IDA direct assay; IEA electronic annotation; IMP mutant phenotype; ISS sequence or structural similarity; TAS traceable author statement

Genes annotated directly (27):
- AMBP (alpha-1-microglobulin/bikunin precursor): involved in, TAS PMID:12817471
- CYLD (CYLD lysine 63 deubiquitinase): involved in, IDA PMID:29291351
- DACT1 (dishevelled binding antagonist of beta catenin 1): involved in, IDA PMID:17197390; IBA; IEA
- DUSP10 (dual specificity phosphatase 10): involved in, IDA PMID:10391943; IBA; IEA
- DUSP19 (dual specificity phosphatase 19): involved in, ISS
- DUSP3 (dual specificity phosphatase 3): involved in, IDA PMID:11085983; IMP PMID:19010898; IBA
- F2RL1 (F2R like trypsin receptor 1): involved in, IDA PMID:19781631
- FKTN (fukutin): involved in, IMP PMID:18808525
- GPS2 (G protein pathway suppressor 2): involved in, IDA PMID:11931768; IEA
- GSTP1 (glutathione S-transferase pi 1): involved in, IDA PMID:16636664; ISS (causally upstream of negative regulation of transcription by RNA polymerase II)
- HDAC3 (histone deacetylase 3): involved in, IMP PMID:11931768
- KLHL31 (kelch like family member 31): involved in, IMP PMID:18719355; IBA
- MAPK8IP1 (mitogen-activated protein kinase 8 interacting protein 1): involved in, IEA
- MARVELD3 (MARVEL domain containing 3): acts upstream of or within, IMP PMID:24567356
- MECOM (MDS1 and EVI1 complex locus): involved in, IMP PMID:10856240
- MEN1 (menin 1): involved in, IDA PMID:12226747
- MIR92A1 (microRNA 92a-1): involved in, ISS (occurs in vascular associated smooth muscle cell)
- NCOR1 (nuclear receptor corepressor 1): involved in, IDA PMID:11931768
- PER1 (period circadian regulator 1): involved in, ISS
- PINK1 (PTEN induced kinase 1): involved in, TAS PMID:18221368
- PRKN (parkin RBR E3 ubiquitin protein ligase): involved in, ISS
- PRMT1 (protein arginine methyltransferase 1): involved in, IMP PMID:22095282
- SIRPA (signal regulatory protein alpha): involved in, ISS (occurs in macrophage; part of cellular response to lipopolysaccharide)
- TAOK3 (TAO kinase 3): involved in, IDA PMID:10559204
- TRIB1 (tribbles pseudokinase 1): involved in, IMP PMID:17452330
- ZMYND11 (zinc finger MYND-type containing 11): involved in, IMP PMID:20732415
- ZNF675 (zinc finger protein 675): involved in, IDA PMID:11751921

Genes annotated directly: involved in, ISS; IEA (4):
AIDA, ITCH, RGS2, SH3RF2

Further genes annotated to more specific terms (5):
- DNAJA1 (DnaJ heat shock protein family (Hsp40) member A1)
- HIPK3 (homeodomain interacting protein kinase 3)
- NPPA (natriuretic peptide A)
- PDCD4 (programmed cell death 4)
- PTPN22 (protein tyrosine phosphatase non-receptor type 22)
